Gene set: 2-NAPHTHOL CTD 00001340
Species: Homo sapiens
Database: Enrichr library DSigDB
Set type: genes related to a drug: targets, kinase assay hits, perturbation signatures and literature links
Resource: http://tanlab.ucdenver.edu/DSigDB/DSigDBv1.0/

Genes (12):
- AHR (aryl hydrocarbon receptor)
- CYP3A4 (cytochrome P450 family 3 subfamily A member 4)
- UGT2B15 (UDP glucuronosyltransferase family 2 member B15)
- CYP1A2 (cytochrome P450 family 1 subfamily A member 2)
- CES1 (carboxylesterase 1)
- NFE2L2 (NFE2 like bZIP transcription factor 2)
- CYP2E1 (cytochrome P450 family 2 subfamily E member 1)
- ESR1 (estrogen receptor 1)
- THRB (thyroid hormone receptor beta)
- SULT4A1 (sulfotransferase family 4A member 1)
- CYP1A1 (cytochrome P450 family 1 subfamily A member 1)
- CYP2B6 (cytochrome P450 family 2 subfamily B member 6)
